Organism: Homo sapiens
Source: Enrichr library Elsevier Pathway Collection
Set type: genes taking part in a curated pathway
Resource: http://www.transgene.ru/disease-pathways/

Genes (32):
- STAT6 (signal transducer and activator of transcription 6)
- IL13 (interleukin 13)
- STAT5A (signal transducer and activator of transcription 5A)
- NFATC1 (nuclear factor of activated T cells 1)
- LCK (LCK proto-oncogene, Src family tyrosine kinase)
- LAT (linker for activation of T cells)
- NFATC2 (nuclear factor of activated T cells 2)
- MAF (MAF bZIP transcription factor)
- CD86 (CD86 molecule)
- PLCG1 (phospholipase C gamma 1)
- IL5 (interleukin 5)
- IL2 (interleukin 2)
- CD28 (CD28 molecule)
- ZAP70 (zeta chain of T cell receptor associated protein kinase 70)
- GATA3 (GATA binding protein 3)
- IL6 (interleukin 6)
- JAK3 (Janus kinase 3)
- ITPR1 (inositol 1,4,5-trisphosphate receptor type 1)
- CD3E (CD3 epsilon subunit of T-cell receptor complex)
- CD3D (CD3 delta subunit of T-cell receptor complex)
- PLCG2 (phospholipase C gamma 2)
- TRA (T cell receptor alpha locus)
- CD3G (CD3 gamma subunit of T-cell receptor complex)
- CD80 (CD80 molecule)
- CD4 (CD4 molecule)
- IL4 (interleukin 4)
- CD247 (CD247 molecule)
- JAK2 (Janus kinase 2)
- FYN (FYN proto-oncogene, Src family tyrosine kinase)
- IL10 (interleukin 10)
- FCER1G (Fc epsilon receptor Ig)
- TRB (T cell receptor beta locus)

Gene list: B-Cell Activation in Crohn's Disease
